# positive regulation of reticulophagy

Organism: Homo sapiens
Source: Gene Ontology annotations
Aspect: biological process
Evidence codes: IDA direct assay; IMP mutant phenotype

Any process that increases the frequency, rate or extent of reticulophagy.

Genes annotated directly (3):
- DDRGK1 (DDRGK domain containing 1): involved in, IDA PMID:36543799
- UFL1 (UFM1 specific ligase 1): involved in, IDA PMID:36543799
- CDK5RAP3 (CDK5 regulatory subunit associated protein 3): involved in, IMP PMID:32851973; IDA PMID:36543799

Identifier: GO:0140501
Synonyms: positive regulation of autophagy of the endoplasmic reticulum; positive regulation of autophagy of the ER; positive regulation of endoplasmic reticulum autophagy; positive regulation of ER autophagy; positive regulation of ER-phagy
Parent terms: is a positive regulation of macroautophagy; is a regulation of reticulophagy
Regulates: positively regulates reticulophagy
